LCORL (Homo sapiens): relations recorded in curated interaction databases

LCORL interacts with ARGLU1 (IntAct) [PMID 30698747]; CHD4 (IntAct/BioGRID) [PMID 24981860, 28977666, 33283408]; CKMT1A (IntAct/BioGRID) [PMID 24981860]; CKMT1B (IntAct/BioGRID) [PMID 24981860]; CTBP1 (IntAct/BioGRID) [PMID 21900206, 24722188, 24981860, 26186194, 28514442, 31041561 and 2 more]; CTBP2 (IntAct/BioGRID) [PMID 24981860, 32296183]; DDX39A (BioGRID) [PMID 32393512]; GATA4 (BioGRID) [PMID 35182466]; H3-3A (BioGRID) [PMID 36089195]; H3-3B (BioGRID) [PMID 36089195]; H3C1 (BioGRID) [PMID 36089195]; H3C10 (BioGRID) [PMID 36089195]; H3C11 (BioGRID) [PMID 36089195]; H3C12 (BioGRID) [PMID 36089195]; H3C2 (BioGRID) [PMID 36089195]; H3C3 (BioGRID) [PMID 36089195]; H3C4 (BioGRID) [PMID 36089195]; H3C6 (BioGRID) [PMID 36089195]; H3C7 (BioGRID) [PMID 36089195]; H3C8 (BioGRID) [PMID 36089195]; MAGEA6 (IntAct/BioGRID) [PMID 25416956, 32296183]; MIR206 (BioGRID) [PMID 28431233]; NOL4 (BioGRID) [PMID 33961781].